# negative regulation of macrophage cytokine production

Organism: Canis lupus familiaris
Source: Gene Ontology annotations
Aspect: biological process
Evidence codes: IEA electronic annotation; ISS sequence or structural similarity

Any process that decreases the rate, frequency or extent of macrophage cytokine production. Macrophage cytokine production is the appearance of a chemokine due to biosynthesis or secretion following a cellular stimulus, resulting in an increase in its intracellular or extracellular levels.

Genes annotated directly (3):
- TGFB1 (transforming growth factor beta 1): involved in, IEA; ISS
- TGFB2 (transforming growth factor beta 2): involved in, IEA
- TGFB3 (transforming growth factor beta 3): involved in, IEA

Identifier: GO:0010936
Parent terms: is a negative regulation of cytokine production involved in immune response; is a regulation of macrophage cytokine production
Regulates: negatively regulates macrophage cytokine production
